# left-right

Organism: Caenorhabditis elegans
Source: WormEnrichr library Anatomy GeneRIF Predicted zscore
Set type: genes predicted for the term from their co-expression with genes already linked to it

Genes (200):
skr-21, unc-6, mig-38, ZK287.1, bet-2, swsn-4, ebax-1, dgn-1, vab-15, mig-10, cwn-1, F48F7.6, dpy-22, F31A3.5, alg-2, nono-1, mig-13, tol-1, unc-5, eya-1, syd-2, pbrm-1, chd-3, F20C5.6, cst-1,
baz-2, set-19, cht-1, ceh-20, cfz-2, dip-2, lam-3, let-19, set-16, mnp-1, fbxc-40, K10C3.4, efn-4, unc-84, myrf-2, let-418, gei-8, C06A6.2, C07D10.5, K09F5.6, ncam-1, ceh-36, F58H1.5, T23C6.4, lbp-1,
hpk-1, cav-1, madd-2, rig-1, inx-3, ldb-1, ced-11, F53B3.5, B0250.12, nsy-1, cdh-4, gogo-1, pha-4, ain-2, dex-1, daf-19, F59C12.3, C08F1.10, egl-27, T24B8.3, tbx-2, ZK512.1, ddr-2, ncx-3, igcm-4,
hlh-2, his-24, plx-2, faxc-1, F52G3.1, lin-17, hmg-11, sor-1, syd-9, pqn-65, ubc-3, toca-1, coh-1, dpy-27, ttyh-1, hst-3.2, arrd-4, htz-1, Y49A10A.2, swan-1, let-526, K01A2.3, B0228.6, afd-1, hmg-1.2,
magi-1, lrch-1, sax-3, mab-20, C52B9.8, cec-8, hrpr-1, gei-4, epg-7, hbl-1, vav-1, hmr-1, crb-1, spc-1, W03G11.4, atg-2, W04A8.4, mls-2, zfp-1, ceh-6, cls-3, cbp-1, grdn-1, F44F1.6, chd-7,
C05D9.7, ptp-3, vab-3, T09B4.5, syg-2, C05E11.3, rabr-1, hlh-14, epc-1, bath-9, R02D5.1, sto-1, F14B4.1, atf-6, C39B5.2, miz-1, ceh-58, ZK1053.4, F13C5.2, chdp-1, lron-11, jmjd-3.1, C06E1.1, unc-73, lgl-1,
ZK484.3, gldi-4, mec-8, sup-37, EEED8.15, sup-26, tam-1, cdc-14, dpy-21, zag-1, pxd-1, egl-46, flcn-1, nlr-1, C08F1.11, C35E7.5, cdc-25.2, elks-1, inx-2, hmp-1, citk-1, F46H5.4, ten-1, sdn-1, T26C12.3,
lin-66, elt-1, unc-70, fbxc-51, pkn-1, fox-1, cam-1, kal-1, F33E2.5, spat-3, dlg-1, C17E4.20, C06B8.7, fmi-1, ztf-6, F47G4.4, his-72, inso-1, hil-3, igcm-3, din-1, cnt-2, C16H3.3, swsn-7, tsp-21
